# melanosome organization

Organism: Danio rerio
Source: ZFIN single-gene phenotypes, by affected structure or process
Aspect: biological process

A process that is carried out at the cellular level which results in the assembly, arrangement of constituent parts, or disassembly of a melanosome. A melanosome is a tissue-specific, membrane-bounded cytoplasmic organelle within which melanin pigments are synthesized and stored.

Genes whose perturbation gives this phenotype (6):
- atp6ap1b (ATPase H+ transporting accessory protein 1b): (process quality) atp6ap1b<hi112Tg/hi112Tg> ZDB-PUB-081008-15
- atp6v0d1 (ATPase H+ transporting V0 subunit d1): (process quality) atp6v0d1<hi2188bTg/hi2188bTg> ZDB-PUB-081008-15
- chm (CHM Rab escort protein): (disrupted) chm<ru848/ru848> ZDB-PUB-070330-8
- creb3l2 (cAMP responsive element binding protein 3 like 2): (decreased process quality) creb3l2<m662/m662> (AB) ZDB-PUB-110713-27
- hps1 (HPS1 biogenesis of lysosomal organelles complex 3 subunit 1): (decreased process quality) AB + CRISPR2-hps1 ZDB-PUB-250327-18
- hps4 (HPS4 biogenesis of lysosomal organelles complex 3 subunit 2): (decreased process quality) AB + CRISPR1-hps4 ZDB-PUB-250327-18

Further genes annotated to more specific terms (2):
- pmela (premelanosome protein a)
- pmelb (premelanosome protein b)

Identifier: GO:0032438
Synonyms: melanosome organisation
Parent terms: is a pigment granule organization
Child terms with annotated genes: melanosome assembly (2)
